GO term: telomere formation via telomerase
Species: Macaca mulatta
Database: Gene Ontology annotations
Description: A cellular process that results in the formation of a telomere at a non-telomeric double-stranded DNA end that involves the activity of a telomerase enzyme.
Identifier: GO:0032203
Parent terms: is a telomere assembly
Aspect: biological process
Evidence codes: IEA electronic annotation

Genes annotated directly (1):
- WRAP53 (WD repeat containing antisense to TP53): involved in, IEA
